Set: MP:0002285 abnormal tracheal ciliated epithelium morphology
Species: Mus musculus
Database: Enrichr library MGI Mammalian Phenotype 2017
Set type: genes associated with a phenotype

Genes (9):
- Ano1 (anoctamin 1, calcium activated chloride channel)
- Ccno (cyclin O)
- Dnaaf2 (dynein, axonemal assembly factor 2)
- Drc4 (dynein regulatory complex subunit 4)
- Dsg3 (desmoglein 3)
- Fstl1 (follistatin-like 1)
- Gmnc (geminin coiled-coil domain containing)
- Pdcd6ip (programmed cell death 6 interacting protein)
- TP63
